Gene set: GATA1
Organism: Homo sapiens
Source: Harmonizome dataset ENCODE Transcription Factor Targets (part 2 of 4)
Set type: transcription factor
Association: target gene-transcription factor associations by binding of transcription factor near transcription start site of gene
Measurement: transcription factor DNA-binding by ChIP-seq
GATA binding protein 1 (globin transcription factor 1). This gene encodes a protein which belongs to the GATA family of transcription factors. The protein plays an important role in erythroid development by regulating the switch of fetal hemoglobin to adult hemoglobin. Mutations in this gene have been associated with X-linked dyserythropoietic anemia and thrombocytopenia. [provided by RefSeq, Jul 2008] (NCBI Entrez Gene Database, 2623)
Link: http://www.ncbi.nlm.nih.gov/gene/2623

Genes, continued:
ELAPOR1, ELAVL1, ELF1, ELF4, ELF5, ELL, ELL2, ELMO1, ELMO2, ELMO3, ELMOD2, ELOA, ELOB, ELOC, ELOF1, ELOVL1, ELOVL3, ELOVL5, ELOVL6, ELOVL7, ELP2, ELP3, ELP4, ELP5, ELP6,
EMC1, EMC10, EMC2, EMC3, EMC4, EMC6, EMC7, EMC9, EMD, EME1, EMG1, EMILIN1, EMILIN2, EML2, EML3, EML4, EML6, EMP1, EMP3, EMSY, ENDOD1, ENG, ENKD1, ENKUR, ENO1,
ENO1-AS1, ENO2, ENO3, ENOPH1, ENPEP, ENPP3, ENPP4, ENPP5, ENPP6, ENSA, ENTHD1, ENTPD5, ENTPD6, ENTPD7, ENTPD8, ENTREP3, ENY2, EOGT, EP300, EP400, EPAS1, EPB41, EPB41L1, EPB41L4A, EPB41L5,
EPB42, EPC1, EPC2, EPCIP-AS1, EPDR1, EPG5, EPHB4, EPHB6, EPHX1, EPM2A, EPM2AIP1, EPN1, EPN2, EPN3, EPOR, EPRS1, EPS15, EPS8, EPS8L3, EPSTI1, EPX, ERAP1, ERAP2, ERBIN, ERC1,
ERCC3, ERCC6, ERCC6L, ERCC6L2, ERG28, ERGIC2, ERGIC3, ERI1, ERICH6, ERLEC1, ERLIN1, ERLN, ERMAP, ERMARD, ERMP1, ERN1, ERO1A, ERO1B, ERP29, ERP44, ERV3-1, ERVFRD-1, ESCO2, ESPL1, ESPN,
ESPNL, ESR1, ESRP2, ESRRA, ESYT1, ESYT2, ETAA1, ETF1, ETFA, ETFB, ETFBKMT, ETFDH, ETFRF1, ETNK1, ETNK2, ETS2, ETV4, ETV6, EVA1C, EVI5, EVI5L, EVPLL, EWSAT1, EWSR1, EXD3,
EXO1, EXO5, EXOC1, EXOC2, EXOC3, EXOC3L1, EXOC5, EXOC6, EXOC7, EXOC8, EXOG, EXOSC1, EXOSC10, EXOSC2, EXOSC5, EXOSC6, EXOSC7, EXOSC8, EXOSC9, EXT2, EXTL2, EYA1, EYA3, EZH1, EZH2,
EZR, F10, F11R, F2, F2R, F2RL2, F2RL3, F8A1, FAAH, FAAP20, FAAP24, FABP1, FABP5P3, FADD, FADS2, FADS3, FAF2, FAH, FAHD1, FAIM, FAM110A, FAM117A, FAM117B, FAM120A, FAM120AOS,
FAM120C, FAM124B, FAM133B, FAM13B, FAM149B1, FAM151A, FAM156A, FAM161B, FAM162A, FAM162B, FAM167A, FAM168A, FAM168B, FAM169A, FAM171B, FAM174A, FAM174C, FAM178B, FAM184A, FAM185A, FAM187A, FAM193A, FAM193B, FAM199X, FAM20B,
FAM216A, FAM219A, FAM222B, FAM227A, FAM227B, FAM229B, FAM234A, FAM234B, FAM241A, FAM32A, FAM3A, FAM3C, FAM43A, FAM47E, FAM50A, FAM53A, FAM53B, FAM76A, FAM76B, FAM78A, FAM86C1P, FAM89A, FAM89B, FAM8A1, FAM91A1,
FAN1, FANCA, FANCC, FANCD2, FANCD2OS, FANCE, FANCF, FANCI, FANCM, FANK1, FAR1, FARS2, FARSA, FARSB, FAS, FAS-AS1, FASN, FASTK, FASTKD1, FASTKD2, FASTKD3, FASTKD4, FASTKD5, FBH1, FBL,
FBLN2, FBP2, FBRSL1, FBXL12, FBXL13, FBXL14, FBXL15, FBXL17, FBXL18, FBXL19, FBXL20, FBXL4, FBXL5, FBXL8, FBXL9P, FBXO11, FBXO21, FBXO24, FBXO28, FBXO3, FBXO31, FBXO33, FBXO34, FBXO36, FBXO4,
FBXO42, FBXO43, FBXO45, FBXO46, FBXO47, FBXO48, FBXO5, FBXO6, FBXO8, FBXO9, FBXW11, FBXW2, FBXW4, FBXW5, FBXW7, FCER1A, FCER1G, FCER2, FCF1, FCGR1A, FCGR2A, FCGR2B, FCGRT, FCHO2, FCHSD1,
FCHSD2, FCRL1, FCSK, FDFT1, FDPS, FDX1, FDXACB1, FDXR, FECH, FEM1A, FEM1B, FEM1C, FEN1, FER, FERMT2, FERMT3, FES, FEZ2, FFAR1, FGD2, FGD3, FGD4, FGD6, FGF1, FGF11,
FGF19, FGF2, FGF21, FGF8, FGFBP3, FGFR1OP2, FGFR3, FGFRL1, FGR, FH, FHDC1, FHIP1B, FHIP2A, FHIP2B, FIBP, FIGNL1, FIP1L1, FIRRM, FIS1, FITM1, FIZ1, FJX1, FKBP14, FKBP15, FKBP1A,
FKBP1A-SDCBP2, FKBP1B, FKBP2, FKBP3, FKBP4, FKBP8, FKBP9, FKBPL, FKRP, FKTN, FLACC1, FLAD1, FLCN, FLI1, FLII, FLJ13224, FLJ37035, FLJ40194, FLJ42351, FLNB, FLOT1, FLT3LG, FLT4, FLVCR1, FLYWCH1,
FMC1, FMNL1, FMO5, FMR1, FN3K, FNBP1, FNBP1L, FNBP4, FNDC3A, FNDC4, FNDC5, FNIP1, FNIP2, FNTA, FNTB, FOLR1, FOLR3, FOS, FOSL1, FOSL2, FOXA1, FOXA3, FOXD2, FOXD4, FOXH1,
FOXJ2, FOXK2, FOXM1, FOXN2, FOXN3, FOXO1, FOXO3, FOXO4, FOXP4, FOXRED1, FPGS, FPGT, FPR1, FPR3, FRA10AC1, FRAT2, FRG1, FRMD5, FRRS1, FRS2, FRYL, FSCB, FSD2, FTCD, FTH1,
FTL, FTO, FTSJ1, FTSJ3, FUBP1, FUBP3, FUCA1, FUCA2, FUNDC1, FUNDC2, FURIN, FUS, FUT1, FUT9, FUZ, FXN, FXR1, FXR2, FXYD5, FYB1, FYCO1, FYN, FYTTD1, FZD1, FZD4,
FZD5, FZD7, FZD9, FZR1, G2E3, G3BP1, G3BP2, G6PC3, G6PD, GAA, GAB3, GABARAP, GABARAPL1, GABARAPL2, GABPA, GABPB1, GABPB1-IT1, GABPB2, GADD45A, GADD45B, GADD45G, GADD45GIP1, GAL3ST2, GAL3ST4, GALC,
GALK1, GALK2, GALNS, GALNT1, GALNT10, GALNT11, GALNT2, GALNT6, GALNT7, GALNTL6, GALP, GALT, GAMT, GAN, GANAB, GANC, GAPDH, GAPDHS, GAR1, GAREM1, GARIN2, GARIN5A, GARRE1, GARS1, GART,
GAS2L1, GAS2L3, GAS5, GASK1B, GATA1, GATA3, GATA6, GATAD2A, GATAD2B, GATB, GATC, GBA1, GBE1, GBF1, GBGT1, GBP3, GBX1, GBX2, GCA, GCC1, GCC2, GCDH, GCFC2, GCH1, GCHFR,
GCKR, GCLC, GCLM, GCSAM, GCSAML, GDAP2, GDE1, GDF11, GDF2, GDF3, GDF9, GDI2, GDPD1, GDPD5, GDPGP1, GEM, GEMIN2, GEMIN4, GEMIN6, GEMIN7, GEMIN8, GEMIN8P4, GEN1, GET1, GET3,
GET4, GFAP, GFI1B, GFOD1, GFOD2, GFPT1, GFRA3, GFRA4, GFUS, GGA1, GGA3, GGACT, GGCT, GGCX, GGH, GGN, GGNBP2, GGPS1, GGT5, GGTA1P, GHITM, GID4, GID8, GIMAP1, GIN1,
GINS1, GINS2, GINS3, GINS4, GIP, GIPC3, GIPR, GIT2, GJC2, GK5, GLA, GLB1, GLCCI1, GLCE, GLDC, GLG1, GLI4, GLIPR1, GLIPR2, GLMN, GLMP, GLO1, GLOD4, GLOD5, GLRX,
GLRX2, GLRX3, GLRX5, GLS, GLT6D1, GLT8D1, GLTP, GLTPD2, GLUD1, GLUL, GLYR1, GM2A, GMCL2, GMDS, GMEB1, GMEB2, GMFB, GMFG, GMNN, GMPPA, GMPPB, GMPR, GMPS, GNA11, GNA12,
GNA13, GNA15, GNAI2, GNAI3, GNAQ, GNAS-AS1, GNAT2, GNAT3, GNB1, GNB1L, GNB2, GNB3, GNB4, GNB5, GNG10, GNG13, GNG2, GNG3, GNG5, GNG7, GNG8, GNGT2, GNL1, GNL3, GNL3L,
GNPDA2, GNPNAT1, GNPTAB, GNRHR2, GOLGA1, GOLGA4, GOLGA5, GOLGA7, GOLGA7B, GOLIM4, GOLM1, GOLM2, GOLPH3, GOLPH3L, GOLT1B, GON4L, GOPC, GORAB, GORASP1, GORASP2, GOSR1, GOSR2, GOT1, GOT1L1, GP1BA,
GP1BB, GP5, GP6, GP9, GPALPP1, GPAM, GPANK1, GPAT4, GPATCH1, GPATCH2, GPATCH2L, GPATCH8, GPBAR1, GPBP1, GPBP1L1, GPC1, GPCPD1, GPD1, GPD2, GPHN, GPHRA, GPHRB, GPKOW, GPN2, GPN3,
GPR108, GPR137, GPR137C, GPR146, GPR150, GPR155, GPR157, GPR171, GPR174, GPR179, GPR183, GPR19, GPR21, GPR52, GPR55, GPR63, GPR83, GPR85, GPRASP1, GPS1, GPS2, GPSM2, GPSM3, GPX1, GPX2,
GPX3, GPX4, GPX5, GRAMD1C, GRAMD2A, GRAMD4, GRAP2, GRB10, GRB2, GRHL1, GRIA3, GRIA4, GRIN1, GRIN2D, GRINA, GRIPAP1, GRK2, GRK4, GRK5, GRK6, GRM6, GRN, GRPEL1, GRSF1, GRTP1,
GRWD1, GSDMA, GSDMB, GSDMD, GSE1, GSK3A, GSK3B, GSKIP, GSPT1, GSR, GSS, GSTA3, GSTA4, GSTA5, GSTCD, GSTK1, GSTM1, GSTM4, GSTM5, GSTO1, GSTT2, GSTZ1, GTF2A1, GTF2A2, GTF2B,
GTF2E2, GTF2F2, GTF2H1, GTF2H2, GTF2H3, GTF2H4, GTF2H5, GTF2I, GTF2IRD2, GTF2IRD2B, GTF3A, GTF3C1, GTF3C2, GTF3C3, GTF3C4, GTF3C5, GTF3C6, GTPBP1, GTPBP10, GTPBP2, GTPBP4, GTPBP8, GTSE1, GUCA2A, GUCD1,
GUCY1B2, GUCY2EP, GUF1, GUK1, GULP1, GUSBP2, GUSBP5, GVINP1, GXYLT1, GYPA, GYPB, GYPC, GYPE, GZMB, H1-0, H1-1, H1-2, H1-3, H1-4, H1-5, H1-6, H1-8, H2AC11, H2AC12, H2AC13,
H2AC15, H2AC16, H2AC17, H2AC20, H2AC21, H2AC25, H2AC4, H2AC6, H2AC7, H2AC8, H2AX, H2AZ1, H2AZ2, H2BC10, H2BC11, H2BC12, H2BC13, H2BC14, H2BC15, H2BC17, H2BC18, H2BC21, H2BC26, H2BC27P, H2BC3,
H2BC4, H2BC5, H2BC6, H2BC7, H2BC8, H2BC9, H2BP2, H3-3A, H3-3B, H3C1, H3C10, H3C11, H3C13, H3C2, H3C3, H3C4, H3C6, H3C7, H3C8, H4C1, H4C11, H4C12, H4C13, H4C14, H4C16,
H4C2, H4C3, H4C4, H4C5, H4C6, H4C8, H4C9, HACD1, HACD2, HACD3, HACD4, HACL1, HACL2, HADH, HADHA, HADHB, HAGH, HAL, HAMP, HAP1, HAPLN3, HARBI1, HARS1, HARS2, HASPIN,
HAT1, HAUS1, HAUS2, HAUS3, HAUS4, HAUS6, HAUS7, HAUS8, HAVCR2, HAX1, HBA1, HBB, HBBP1, HBD, HBE1, HBG2, HBM, HBP1, HBQ1, HBS1L, HCAR1, HCAR2, HCCS, HCFC1, HCFC1R1,
HCFC2, HCG11, HCG18, HCN3, HCST, HDAC1, HDAC10, HDAC11, HDAC4, HDAC5, HDAC6, HDAC7, HDAC8, HDC, HDDC2, HDDC3, HDGF, HDGFL2, HDGFL3, HDHD2, HDHD5, HDIP1, HDLBP, HEATR1, HEATR5A,
HEBP1, HECA, HECTD1, HECTD2, HECTD3, HECTD4, HECW1, HELB, HELLS, HELQ, HEMGN, HEMK2, HERC1, HERC2, HERC4, HERC6, HERPUD1, HES1, HES5, HES7, HEXA, HEXB, HEXD, HEXIM1, HEXIM2,
HEY2, HFE, HGS, HGSNAT, HHAT, HHEX, HHLA1, HIBADH, HIBCH, HIC1, HIC2, HID1, HIF1A, HIF1AN, HIGD1A, HIGD2A, HIGD2B, HIKESHI, HILPDA, HINT1, HINT2, HINT3, HIPK1, HIPK2, HIPK3,
HIRIP3, HIVEP1, HJURP, HK2, HLA-A, HLA-DMB, HLA-DOB, HLA-E, HLA-G, HLF, HLTF, HMBOX1, HMBS, HMG20A, HMG20B, HMGA1, HMGB1, HMGB2, HMGCR, HMGCS1, HMGCS2, HMGN1, HMGN4, HMGN5, HMGXB4,
HMMR, HMOX1, HMOX2, HMX3, HNMT, HNRNPA0, HNRNPA1, HNRNPA1L2, HNRNPA2B1, HNRNPA3, HNRNPAB, HNRNPC, HNRNPD, HNRNPDL, HNRNPF, HNRNPH1, HNRNPH2, HNRNPH3, HNRNPK, HNRNPL, HNRNPLL, HNRNPM, HNRNPR, HNRNPU, HNRNPUL1,
HNRNPUL2, HOMER1, HOOK2, HOOK3, HORMAD2, HOXB13, HOXB4, HOXB9, HOXC10, HOXC9, HOXD8, HP1BP3, HPD, HPDL, HPF1, HPGD, HPRT1, HPS3, HPS4, HPS5, HPS6, HRCT1, HRH2, HRH4, HROB,
HS1BP3, HS6ST1, HSBP1, HSCB, HSD11B1, HSD17B10, HSD17B11, HSD17B12, HSD17B14, HSD17B2, HSD17B4, HSD17B7, HSD3B1, HSDL2, HSF2, HSF2BP, HSF5, HSP90AA1, HSP90AB1, HSP90B1, HSPA13, HSPA14, HSPA1A, HSPA1B, HSPA1L,
HSPA2, HSPA4, HSPA4L, HSPA5, HSPA6, HSPA8, HSPA9, HSPB1, HSPB9, HSPBAP1, HSPBP1, HSPD1, HSPE1, HSPE1-MOB4, HSPH1, HTATIP2, HTATSF1, HTR2A, HTR4, HTR5A, HTRA2, HUS1, HUS1B, HUWE1, HYAL3,
HYCC1, HYCC2, HYI, HYMAI, HYOU1, HYPK, IAH1, IARS1, IARS2, IBA57, IBTK, ICAM1, ICAM2, ICAM4, ICAM5, ICE1, ICE2, ICMT, ID1, ID2, ID3, IDE, IDH1, IDI1, IDI2,
IDNK, IDUA, IER2, IER3, IER3IP1, IER5, IFFO1, IFI16, IFI27L1, IFI30, IFIT1, IFIT1B, IFIT2, IFIT3, IFIT5, IFITM1, IFITM10, IFITM2, IFNAR1, IFNAR2, IFNGR1, IFNGR2, IFNL3, IFRD1, IFRD2,
IFT122, IFT140, IFT172, IFT20, IFT22, IFT25, IFT27, IFT38, IFT46, IFT57, IFT70B, IFT74, IFT80, IFTAP, IGBP1, IGF1R, IGFBP4, IGFBP6, IGFLR1, IGFN1, IGHMBP2, IGIP, IGLL1, IGLON5, IGSF10,
IGSF8, IGSF9, IHO1, IK, IKBIP, IKBKE, IKBKG, IKZF1, IKZF2, IKZF3, IKZF5, IL11RA, IL12A, IL13, IL15RA, IL17RA, IL18BP, IL18RAP, IL1B, IL1R2, IL1RN, IL20RA, IL22RA1, IL23A, IL27RA,
IL2RA, IL3, IL31RA, IL33R, IL4, IL40, IL4I1, IL5RA, IL6, IL6R, IL6ST, IL7, IL9, IL9R, ILF2, ILF3, ILK, ILKAP, ILRUN, IMMP1L, IMMT, IMP4, IMPDH1, IMPDH2, INA,
INAFM1, INAVA, INCENP, INF2, ING1, ING2, ING3, ING4, ING5, INHA, INKA1, INKA2, INMT, INO80, INO80B, INO80C, INO80D, INO80E, INPP4A, INPP5D, INPP5F, INPP5J, INPP5K, INPPL1, INSIG1,
INSL6, INTS1, INTS11, INTS12, INTS13, INTS14, INTS15, INTS2, INTS4, INTS5, INTS6, INTS6L, INTS7, INTS8, INTS9, INVS, IPCEF1, IPMK, IPO11, IPO13, IPO4, IPO7, IPO9, IPPK, IQCB1,
IQCE, IQCF5, IQCH, IQGAP1, IQGAP2, IRAG2, IRAK1BP1, IRAK2, IRAK3, IRAK4, IREB2, IRF1, IRF2, IRF2BP1, IRF2BPL, IRF3, IRF7, IRF9, IRGC, IRGM, IRGQ, IRS2, ISCA1, ISCA2, ISCU,
ISG15, ISG20, ISOC1, ISOC2, IST1, ISY1, ISY1-RAB43, ISYNA1, ITCH, ITFG1, ITFG2, ITGA10, ITGA2B, ITGA4, ITGA5, ITGAE, ITGAL, ITGAV, ITGAX, ITGB1, ITGB2, ITGB3, ITGB3BP, ITGB7, ITLN1,
ITM2A, ITM2B, ITM2C, ITPA, ITPK1, ITPKA, ITPKB, ITPKC, ITPR2, ITPR3, ITPRID2, ITPRIP, ITSN1, ITSN2, IVD, IVNS1ABP, IWS1, IZUMO1, IZUMO3, IZUMO4, JADE1, JAG1, JAK1, JAK2, JAKMIP1,
JAML, JARID2, JAZF1, JAZF1-AS1, JMJD4, JMJD6, JMJD8, JMY, JOSD1, JOSD2, JPT1, JPT2, JPX, JRK, JTB, JUN, JUNB, JUND, KANK3, KANSL1L, KANSL3, KARS1, KASH5, KAT14, KAT2A,
KAT2B, KAT5, KAT6A, KAT6B, KAT7, KAT8, KATNA1, KATNAL1, KATNAL2, KATNB1, KATNBL1, KATNIP, KAZALD1, KBTBD13, KBTBD2, KBTBD3, KBTBD4, KBTBD6, KBTBD7, KBTBD8, KCMF1, KCNA7, KCNAB3, KCNE3, KCNE5,
KCNG1, KCNH2, KCNJ10, KCNK5, KCNK6, KCNMB3, KCNN4, KCNQ1, KCNQ1OT1, KCNRG, KCNT2, KCNU1, KCTD11, KCTD13, KCTD14, KCTD15, KCTD18, KCTD2, KCTD20, KCTD21, KCTD5, KCTD7, KCTD9, KDELR2, KDM1A,
KDM1B, KDM2A, KDM2B, KDM3A, KDM3B, KDM4B, KDM4C, KDM4D, KDM5A, KDM5C, KDM5D, KDM6A, KDM6B, KDM7A, KDM8, KDSR, KEAP1, KEL, KGD4, KHDC4, KHDRBS1, KHK, KHSRP, KIAA0040, KIAA0232,
KIAA0319L, KIAA0513, KIAA0586, KIAA0825, KIAA0930, KIAA1143, KIAA1191, KIAA1586, KICS2, KIDINS220, KIF11, KIF15, KIF18A, KIF18B, KIF1B, KIF20A, KIF20B, KIF21A, KIF23, KIF24, KIF2C, KIF3A, KIF3B, KIF4A, KIF4B,
KIF5B, KIF9, KIFC1, KIFC2, KIFC3, KIN, KIR3DL3, KISS1R, KIT, KIZ, KLC2, KLC4, KLF1, KLF10, KLF11, KLF13, KLF15, KLF16, KLF3, KLF5, KLF6, KLF7, KLHDC1, KLHDC10, KLHDC2,
KLHDC3, KLHDC4, KLHDC7A, KLHDC8B, KLHDC9, KLHL10, KLHL11, KLHL12, KLHL15, KLHL17, KLHL18, KLHL2, KLHL20, KLHL21, KLHL22, KLHL23, KLHL24, KLHL26, KLHL27, KLHL28, KLHL32, KLHL6, KLHL7, KLHL8, KLRA1P,
KLRC1, KLRG1, KMO, KMT2A, KMT2C, KMT2E, KMT5A, KMT5C, KNL1, KNSTRN, KNTC1, KPNA1, KPNA3, KPNA4, KPNA6, KPNB1, KPTN, KRABD3, KRAS, KRCC1, KREMEN1, KRI1, KRR1, KRT10-AS1, KRT13,
KRT19, KRT3, KRT77, KRT79, KRT81, KRT9, KRTAP10-6, KRTAP10-7, KRTAP2-1, KRTAP22-2, KRTAP5-1, KRTCAP3, KSR1, KTN1, KTN1-AS1, KXD1, KYAT1, KYAT3, L3MBTL3, LACTB, LACTB2, LAG3, LALBA, LAMA4, LAMA5,
LAMC1, LAMP1, LAMTOR1, LAMTOR2, LAMTOR4, LAMTOR5, LANCL1, LANCL2, LAP3, LAPTM4A, LAPTM5, LARP1, LARP1B, LARP4, LARP4B, LARP7, LARS1, LARS2, LAS1L, LASP1, LATS1, LATS2, LAX1, LBH, LBR,
LCA5, LCK, LCLAT1, LCMT1, LCMT2, LCN2, LCOR, LCORL, LCP1, LCP2, LCT, LDB1, LDB3, LDHA, LDLR, LDLRAD1, LDLRAP1, LEFTY1, LEKR1, LEMD2, LEMD3, LENG1, LENG8, LENG9, LEO1,
LEPR, LEPROT, LEPROTL1, LETM1, LETM2, LFNG, LGALS3, LGALS3BP, LGALS4, LGALS7, LGALS8, LGALS9, LGI1, LGMN, LGR5, LGR6, LHFPL1, LHFPL7, LIAS, LIF, LIG1, LIG3, LIG4, LILRB3, LILRB4,
LIM2, LIMA1, LIMD1, LIMK2, LIN37, LIN54, LIN7B, LIN9, LINC00235, LINC00240, LINC00273, LINC00339, LINC00471, LINC00526, LINC01011, LINC01465, LINC02897, LINS1, LIPA, LIPC, LIPE, LIPH, LIPM, LIPT1, LIPT2,
LITAF, LIX1, LIX1L, LLGL1, LMAN1, LMAN2, LMAN2L, LMBR1, LMBR1L, LMBRD1, LMF2, LMLN, LMNA, LMNB1, LMNTD2, LMO2, LMO4, LMTK2, LNP1, LNPEP, LNPK, LNX2, LOC100128164, LOC100129361, LOC100129917,
LOC100130872, LOC100130880, LOC100130992, LOC100131289, LOC100131564, LOC100132146, LOC100132356, LOC100133315, LOC100288069, LOC100288842, LOC100289230, LOC100289361, LOC100289511, LOC100499484, LOC100499489, LOC100505549, LOC100505622, LOC100505795, LOC100506746, LOC100506801, LOC100506844, LOC100507194, LOC100507217, LOC100507250, LOC100507346,
LOC100507373, LOC100507501, LOC100507557, LOC100507634, LOC100630918, LOC102288414, LOC145783, LOC148696, LOC153684, LOC284632, LOC285484, LOC344967, LOC389247, LOC400927, LOC440600, LOC642236, LOC642846, LOC643201, LOC643339, LOC644656, LOC644961, LOC645434, LOC646762, LOC647323, LOC648987,
LOC728743, LOC728752, LOC730159, LOC93622, LONP1, LONP2, LONRF1, LPAR5, LPCAT2, LPCAT3, LPIN1, LPIN2, LPIN3, LPL, LPO, LPXN, LRBA, LRCH1, LRCH3, LRCH4, LRFN4, LRG1, LRIF1, LRIG2, LRP10,
LRP12, LRP4, LRP6, LRPAP1, LRR1, LRRC1, LRRC14, LRRC2, LRRC20, LRRC25, LRRC3, LRRC34, LRRC39, LRRC3C, LRRC41, LRRC42, LRRC45, LRRC46, LRRC49, LRRC4B, LRRC57, LRRC58, LRRC59, LRRC71, LRRC75A,
LRRC75B, LRRC8A, LRRC8B, LRRC8C, LRRC8C-DT, LRRC8D, LRRC8E, LRRFIP2, LRRIQ3, LRRN3, LRRN4, LRTM1, LRTM2, LRTOMT, LRWD1, LSG1, LSM1, LSM10, LSM11, LSM14A, LSM14B, LSM2, LSM3, LSM4, LSM5,
LSM6, LSM7, LSMEM1, LSS, LST1, LTA, LTA4H, LTAP1, LTB4R, LTBP2, LTBR, LTC4S, LTN1, LTO1, LUC7L, LUC7L2, LUC7L3, LUZP1, LXN, LY6D, LY6E, LY6G6C, LY6G6F, LY6K, LY9,
LY96, LYL1, LYN, LYPD8, LYPLA1, LYPLA2, LYRM1, LYRM2, LYRM4, LYRM7, LYSET, LYSMD1, LYSMD3, LYST, LYZL6, LZTFL1, LZTR1, LZTS2, M6PR, MACC1, MACIR, MACO1, MACROH2A1, MAD2L1, MAD2L1BP,
MAD2L2, MADD, MAEA, MAF1, MAFF, MAFG, MAFK, MAGEB2, MAGEB3, MAGIX, MAGOHB, MAGT1, MAJIN, MAK, MALAT1, MALSU1, MALT1, MAML1, MAML3, MAN1A1, MAN1B1, MAN1C1, MAN2A1, MAN2A2, MAN2B1,
MAN2B2, MAN2C1, MANBAL, MANF, MANSC4, MAOA, MAP1LC3B, MAP1LC3B2, MAP1S, MAP2K1, MAP2K2, MAP2K3, MAP2K4, MAP2K6, MAP2K7, MAP3K1, MAP3K10, MAP3K11, MAP3K12, MAP3K14, MAP3K2, MAP3K20, MAP3K3, MAP3K4, MAP3K5,
MAP3K6, MAP3K7, MAP4, MAP4K1, MAP4K3, MAP4K4, MAP4K5, MAPDA, MAPK1, MAPK13, MAPK14, MAPK1IP1L, MAPK3, MAPK6, MAPK7, MAPK8IP2, MAPK8IP3, MAPK9, MAPKAP1, MAPKAPK2, MAPKAPK3, MAPKAPK5, MAPKAPK5-AS1, MAPKBP1, MAPRE1,
MAPRE3, MARCHF11, MARCHF3, MARCHF5, MARCHF6, MARCHF7, MARCHF8, MARF1, MARK2, MARK3, MARK4, MARS1, MARS2, MARVELD2, MARVELD3, MAS1, MAST1, MASTL, MAT2A, MAT2B, MATCAP1, MATN1, MATN2, MATR3, MAVS,
MAX, MAZ, MBD1, MBD2, MBD3, MBD4, MBD6, MBLAC2, MBNL1, MBNL2, MBNL3, MBOAT1, MBOAT2, MBOAT7, MBP, MBTD1, MBTPS1, MBTPS2, MC5R, MCAM, MCAT, MCCC2, MCEE, MCEMP1, MCL1,
MCM10, MCM3, MCM3AP, MCM3AP-AS1, MCM4, MCM5, MCM6, MCM7, MCM9, MCMBP, MCPH1, MCRIP2, MCRS1, MCTP2, MCTS1, MCU, MCUB, MCUR1, MDC1, MDH1, MDH1B, MDH2, MDM2, MDM4, MDN1,
MDP1, ME1, ME2, MEA1, MECP2, MED1, MED10, MED11, MED12L, MED13, MED13L, MED14, MED15, MED17, MED18, MED19, MED20, MED21, MED22, MED23, MED24, MED25, MED26, MED27, MED29,
MED30, MED4, MED6, MED7, MED8, MED9, MEF2A, MEF2D, MEGF8, MEGF9, MEIG1, MEIS1, MEIS2, MELTF, MEPCE, MESD, METAP1, METAP1D, METAP2, METRN, METTL13, METTL14, METTL15, METTL16, METTL17,
METTL18, METTL21A, METTL23, METTL26, METTL2A, METTL3, METTL5, METTL6, METTL8, METTL9, MEX3B, MEX3C, MFAP1, MFAP3L, MFAP4, MFF, MFGE8, MFHAS1, MFN1, MFN2, MFSD11, MFSD12, MFSD2B, MFSD6, MFSD8,
MGARP, MGAT1, MGAT2, MGAT4A, MGAT4B, MGAT5, MGLL, MGME1, MGP, MGRN1, MGST1, MGST2, MGST3, MIA2, MICAL1, MICALL1, MICOS10, MICOS13, MICU1, MICU2, MICU3, MID1IP1, MIDEAS, MIDN, MIEF1,
MIEF2, MIER1, MIER3, MIF, MIF4GD, MIGA2, MIIP, MILR1, MIMS1, MIMS2, MINDY1, MINDY2, MINK1, MINPP1, MIOS, MIPOL1, MIR101-2, MIR103A2, MIR103B2, MIR106B, MIR10A, MIR1205, MIR1207, MIR1234, MIR125A,
MIR126, MIR1292, MIR1307, MIR132, MIR138-2, MIR140, MIR141, MIR142, MIR144, MIR146B, MIR153-1, MIR1538, MIR15B, MIR16-2, MIR17, MIR17HG, MIR182, MIR184, MIR185, MIR18A, MIR191, MIR193B, MIR195, MIR19A, MIR200C,
MIR202, MIR203A, MIR205, MIR20A, MIR21, MIR212, MIR218-2, MIR222, MIR22HG, MIR25, MIR26B, MIR3064, MIR30B, MIR3143, MIR3153, MIR3175, MIR3188, MIR3193, MIR3197, MIR320C2, MIR326, MIR330, MIR335, MIR339, MIR3610,
MIR3615, MIR3648-1, MIR3652, MIR3655, MIR3656, MIR3662, MIR3664, MIR3687-1, MIR3918, MIR423, MIR425, MIR4252, MIR4256, MIR4258, MIR4271, MIR4273, MIR4276, MIR4278, MIR4280, MIR4289, MIR4323, MIR4426, MIR4434, MIR4435-1, MIR4435-2,
MIR4437, MIR4439, MIR4441, MIR4442, MIR4449, MIR4453, MIR4453HG, MIR4461, MIR4466, MIR4469, MIR4472-2, MIR4473, MIR449C, MIR4515, MIR4519, MIR451A, MIR4522, MIR4523, MIR4529, MIR4633, MIR4646, MIR4651, MIR4659A, MIR4659B, MIR4679-1,
MIR4679-2, MIR4687, MIR4690, MIR4703, MIR4706, MIR4716, MIR4729, MIR4736, MIR4766, MIR4785, MIR484, MIR486-1, MIR491, MIR497, MIR499A, MIR500A, MIR5100, MIR548AN, MIR548F4, MIR568, MIR580, MIR623, MIR632, MIR636, MIR638,
MIR639, MIR648, MIR663A, MIR663B, MIR744, MIR759, MIR760, MIR762, MIR766, MIR876, MIR9-2, MIR92A1, MIR92B, MIR93, MIR935, MIR99B, MIRLET7E, MIRLET7I, MIS12, MIS18BP1, MISO1, MITD1, MITF, MIX23, MKI67,
MKKS, MKLN1, MKRN1, MKRN2, MKRN3, MKS1, MLANA, MLC1, MLEC, MLH1, MLIP, MLKL, MLLT10, MLLT10P1, MLLT11, MLLT3, MLPH, MLST8, MLX, MMAA, MMAB, MMACHC, MMADHC, MMD, MMP14,
MMP15, MMP19, MMP20, MMP27, MMP28, MMS19, MMS22L, MND1, MNMIP1, MNS1, MNT, MOAP1, MOB1B, MOB2, MOB3A, MOB3B, MOB3C, MOB4, MOBP, MOCOS, MOCS1, MOGAT2, MOGS, MOK, MON1A,
MON1B, MON2, MORC2, MORC3, MORF4L1, MORF4L2, MORN1, MORN2, MOSPD1, MOSPD3, MOV10, MPC1, MPC2, MPDU1, MPHOSPH10, MPHOSPH6, MPHOSPH8, MPHOSPH9, MPI, MPLKIP, MPND, MPP1, MPP2, MPPE1, MPV17L2
